PVS
Caenorhabditis elegans, Alliance of Genome Resources curated wild-type expression

Neuron class of one male-specific interneuron, called PVPR in hermaphrodite.

Identifier: WBbt:0007837
Parent terms: is a interneuron; is a male-specific anatomical entity

Genes expressed here (1):
- pdf-1 (Pigment dispersing factor homolog pdf-1): (Nematoda Life Stage, in situ reporter) PMID:23143519
